# manganese ion binding (GO:0030145)

Organism: Caenorhabditis elegans
Source: WormEnrichr library Coexpression Predicted GO Molecular Function 2018
Set type: genes predicted for the term from their co-expression with genes already linked to it

Genes (101):
- spl-3 (sphinganine-1-phosphate aldolase)
- asp-5 (Peptidase A1 domain-containing protein)
- pck-2 (Phosphoenolpyruvate carboxykinase)
- fat-2 (Delta(12) fatty acid desaturase fat-2;Fatty acid desaturase)
- ppw-1 (Piwi domain-containing protein)
- gpi-1 (Glucose-6-phosphate isomerase)
- nhx-8 (Sodium/hydrogen exchanger)
- hsp-4 (Endoplasmic reticulum chaperone BiP homolog;Heat shock 70 kDa protein D)
- pmt-2 (Phosphoethanolamine N-methyltransferase 2)
- tpi-1 (Triosephosphate isomerase)
- fars-1 (phenylalanine--tRNA ligase)
- coq-8 (Atypical kinase coq-8, mitochondrial)
- eif-3.D (Eukaryotic translation initiation factor 3 subunit D)
- tsn-1 (Staphylococcal nuclease domain-containing protein 1)
- gsy-1 (Glycogen)
- B0303.11 (Solute carrier family 12 protein B0303.11)
- cdc-48.2 (Transitional endoplasmic reticulum ATPase homolog 2)
- eppl-1 (Ethanolamine-phosphate phospho-lyase homolog 1)
- itr-1 (Inositol 1,4,5-trisphosphate receptor itr-1)
- cyp-34A8 (CYtochrome P450 family)
- ivd-1 (Isovaleryl-CoA dehydrogenase, mitochondrial)
- fat-4 (Delta(5) fatty acid desaturase fat-4)
- nduf-9 (NADH dehydrogenase)
- oatr-1 (putative ornithine aminotransferase, mitochondrial)
- pgp-3 (Multidrug resistance protein pgp-3)
- gta-1 (putative 4-aminobutyrate aminotransferase, mitochondrial)
- dyci-1 (WD_REPEATS_REGION domain-containing protein)
- T04A8.7 (1,4-alpha-glucan branching enzyme)
- fat-6 (Delta(9)-fatty-acid desaturase fat-6)
- wars-1 (Tryptophan--tRNA ligase, cytoplasmic)
- sec-23 (Protein transport protein SEC23)
- vha-6 (V-type proton ATPase 116 kDa subunit a 3)
- nte-1 (Patatin-like phospholipase domain-containing protein ZK370.4)
- glna-1 (glutaminase)
- ges-1 (Gut esterase 1)
- csq-1 (Calsequestrin)
- nuo-5 (NADH-ubiquinone oxidoreductase 75 kDa subunit, mitochondrial)
- cnt-1 (ANK_REP_REGION domain-containing protein;Arf-GAP with coiled-coil, ANK repeat and PH domain-containing protein 2;Truncated cnt-1)
- alh-11 (Aldehyde dehydrogenase domain-containing protein)
- cul-3 (Cullin family profile domain-containing protein;Cullin neddylation domain-containing protein;Cullin-3)
- asp-3 (Aspartic protease 3)
- iars-2 (isoleucine--tRNA ligase)
- ubr-1 (E3 ubiquitin-protein ligase ubr-1)
- tbc-14 (TBC1 domain family member 15)
- exc-15 (NADP-dependent oxidoreductase domain-containing protein)
- cpl-1 (Cathepsin L-like)
- alh-1 (Aldehyde dehydrogenase domain-containing protein;aldehyde dehydrogenase (NAD(+)))
- ech-5 (Enoyl-CoA hydratase, mitochondrial)
- K12H4.7 (Putative serine protease K12H4.7)
- mop-25.1 (Mo25 family protein)
- marc-6 (RING-type E3 ubiquitin transferase)
- hsp-1 (Heat shock protein hsp-1)
- cars-1 (Cysteine--tRNA ligase, cytoplasmic)
- eelo-2 (Peptidase M3A/M3B catalytic domain-containing protein)
- skih-2 (Helicase SKI2W)
- alh-6 (Aldehyde dehydrogenase domain-containing protein;L-glutamate gamma-semialdehyde dehydrogenase)
- atad-3 (ATPase family AAA domain-containing protein 3)
- Y7A5A.1 (Delta(24)-sterol reductase)
- gmps-1 (putative GMP synthase)
- aco-2 (putative aconitate hydratase, mitochondrial)
- gba-1 (Putative glucosylceramidase 1)
- asp-2 (Peptidase A1 domain-containing protein)
- ubc-26 (Ubiquitin-conjugating enzyme E2 J2)
- AC3.5 (Aminopeptidase;Aminopeptidase-like protein AC3.5)
- rme-1 (Dynamin-type G domain-containing protein)
- tars-1 (Threonine--tRNA ligase, cytoplasmic;threonine--tRNA ligase)
- hsp-6 (Heat shock protein hsp-6)
- kdin-1 (KAP NTPase domain-containing protein)
- ears-1 (glutamate--tRNA ligase)
- gcst-1 (Aminomethyltransferase)
- Y50D4B.4 (PAW domain-containing protein)
- clp-7 (Calpain catalytic domain-containing protein)
- pph-5 (Serine/threonine specific protein phosphatases domain-containing protein;Serine/threonine-protein phosphatase 5)
- azin-1 (AntiZyme INhibitor;Antizyme inhibitor 1;BRCA1)
- eif-3.C (Eukaryotic translation initiation factor 3 subunit C)
- spl-1 (Sphingosine-1-phosphate lyase)
- kcc-1 (K+/Cl-Cotransporter;Solute carrier family 12 member 6)
- R08F11.1 (Glycosyl-hydrolase family 116 catalytic region domain-containing protein;Non-lysosomal glucosylceramidase)
- men-1 (Malic enzyme)
- ipla-1 (Intracellular phospholipase A1)
- dhgd-1 (D-2-hydroxyglutarate dehydrogenase, mitochondrial)
- hpo-11 (Protein kinase domain-containing protein)
- ipgm-1 (2,3-bisphosphoglycerate-independent phosphoglycerate mutase)
- gldc-1 (Glycine cleavage system P protein)
- Y54E10A.11 (E3 ubiquitin-protein ligase listerin)
- glt-1 (Excitatory amino acid transporter)
- uso-1 (Uso1_p115_head domain-containing protein)
- mca-3 (Calcium-transporting ATPase)
- K02F3.2 (putative calcium-binding mitochondrial carrier K02F3.2)
- obr-1 (Oxysterol-binding protein)
- C27A7.5 (ANK_REP_REGION domain-containing protein;asparaginase)
- hpo-13 (Non-lysosomal glucosylceramidase)
- abce-1 (ABC transporter, class E)
- psme-4 (Proteasome activator complex subunit 4)
- kat-1 (Acetyl-CoA acetyltransferase homolog, mitochondrial)
- bcat-1 (Branched-chain-amino-acid aminotransferase, cytosolic)
- mdh-1 (Malate dehydrogenase, cytoplasmic)
- cyp-33C9 (CYtochrome P450 family)
- eat-6 (Sodium/potassium-transporting ATPase subunit alpha)
- ppk-3 (1-phosphatidylinositol-3-phosphate 5-kinase)
- R06F6.8 (Guanine nucleotide exchange factor subunit R06F6.8)
